Organism: Homo sapiens
Source: MSigDB 2026.2.Hs, BioCarta pathways

Members (22):
CASP4 ARHGDIB CASP8 DFFA LMNA CASP2 LMNB2 PARP1 CASP3 CASP7 CASP9 CASP10 LMNB1 GZMB XIAP CASP6 APAF1 BIRC3 BIRC2 PRF1 DFFB CASP1

Gene set: BIOCARTA_CASPASE_PATHWAY
Caspase Cascade in Apoptosis. Apoptosis, programmed cell death, is triggered by a variety of stimuli, including cell surface receptors like FAS, mitochondrial response to stress, and cytotoxic T cells. Caspases are a class of cysteine proteases that includes several representatives involved in apoptosis. The caspases convey the apoptotic signal in a proteolytic cascade, with caspases cleaving and activating other caspases that then degrade other cellular targets that lead to cell death. The caspases at the upper end of the cascade include caspase-8 and caspase-9. Caspase-8 is the initial caspase involved in response to receptors with a death domain like FAS. The mitochondrial stress pathway begins with the release of cytochrome c from mitochondria, which then interacts with Apaf-1, causing self-cleavage and activation of caspase-9. Caspase-3, -6 and-7 are downstream caspases that are activated by the upstream proteases and act themselves to cleave cellular targets. Granzyme B and perforin proteins released by cytotoxic T cells induce apoptosis in target cells, forming transmembrane pores, and triggering apoptosis, perhaps through cleavage of caspases, although caspase-independent mechanisms of Granzyme B mediated apoptosis have been suggested.
